Keratan sulfate keratin metabolism
Rattus norvegicus, Reactome, Enrichment Map gene sets

Identifier: 10185727
Note: members projected from human orthologs

Genes (33):
- B4galt5 (beta-1,4-galactosyltransferase 5)
- Lum (lumican)
- Slc35d2 (solute carrier family 35 member D2)
- B3gnt3 (UDP-GlcNAc:betaGal beta-1,3-N-acetylglucosaminyltransferase 3)
- Fmod (fibromodulin)
- B3gnt7 (UDP-GlcNAc:betaGal beta-1,3-N-acetylglucosaminyltransferase 7)
- Hexa (hexosaminidase subunit alpha)
- Chst3 (carbohydrate sulfotransferase 3)
- St3gal1 (ST3 beta-galactoside alpha-2,3-sialyltransferase 1)
- St3gal4 (ST3 beta-galactoside alpha-2,3-sialyltransferase 4)
- B3gnt4 (UDP-GlcNAc:betaGal beta-1,3-N-acetylglucosaminyltransferase 4)
- Glb1l (galactosidase, beta 1-like)
- Acan (aggrecan)
- Kera (keratocan)
- Hexb (hexosaminidase subunit beta)
- Glb1 (galactosidase, beta 1)
- Chst2 (carbohydrate sulfotransferase 2)
- B4galt6 (beta-1,4-galactosyltransferase 6)
- Chst1 (carbohydrate sulfotransferase 1)
- St3gal2 (ST3 beta-galactoside alpha-2,3-sialyltransferase 2)
- B4galt4 (beta-1,4-galactosyltransferase 4)
- Chst6 (carbohydrate sulfotransferase 6)
- Galns (galactosamine (N-acetyl)-6-sulfatase)
- B3gnt2 (UDP-GlcNAc:betaGal beta-1,3-N-acetylglucosaminyltransferase 2)
- Prelp (proline and arginine rich end leucine rich repeat protein)
- St3gal3 (ST3 beta-galactoside alpha-2,3-sialyltransferase 3)
- St3gal6 (ST3 beta-galactoside alpha-2,3-sialyltransferase 6)
- Gns (glucosamine (N-acetyl)-6-sulfatase)
- Omd (osteomodulin)
- B4galt3 (beta-1,4-galactosyltransferase 3)
- Glb1l3 (galactosidase, beta 1-like 3)
- Glb1l2 (galactosidase, beta 1-like 2)
- B4galt2 (beta-1,4-galactosyltransferase 2)
